# positive regulation of meiotic DNA double-strand break formation involved in reciprocal meiotic recombination

Organism: Saccharomyces cerevisiae S288C
Source: Gene Ontology annotations
Aspect: biological process
Evidence codes: IGI genetic interaction; IMP mutant phenotype

Any process that activates or increases the frequency, rate or extent of meiotic DNA double-strand break formation involved in reciprocal meiotic recombination.

Genes annotated directly (1):
- CDC7 (serine/threonine protein kinase CDC7): involved in, IMP PMID:18245450; IGI with MCM5 PMID:18245451; IGI with MCM5 PMID:19013276

Identifier: GO:1905263
Synonyms: up regulation of meiotic DNA double-strand break formation involved in reciprocal meiotic recombination; up-regulation of meiotic DNA double-strand break formation involved in reciprocal meiotic recombination; upregulation of meiotic DNA double-strand break formation involved in reciprocal meiotic recombination
Parent terms: is a positive regulation of meiotic DNA double-strand break formation; is a regulation of meiotic DNA double-strand break formation involved in reciprocal meiotic recombination
Regulates: positively regulates meiotic DNA double-strand break formation involved in reciprocal meiotic recombination
